# lipoprotein catabolic process

Organism: Mus musculus
Source: Gene Ontology annotations
Aspect: biological process
Evidence codes: IBA biological aspect of ancestor; IDA direct assay; IEA electronic annotation; IGI genetic interaction; IMP mutant phenotype; ISO sequence orthology

The chemical reactions and pathways resulting in the breakdown of any conjugated, water-soluble protein in which the covalently attached nonprotein group consists of a lipid or lipids.

Genes annotated directly (7):
- Apob (apolipoprotein B): acts upstream of or within, IGI with Atm PMID:15863839
- Apoc2 (apolipoprotein C2): involved in, IBA
- Apoe (apolipoprotein E): acts upstream of or within, IMP (occurs in peritoneal macrophage) PMID:17720994
- Atm (ataxia telangiectasia mutated): acts upstream of or within, IGI with Apoe PMID:15863839
- Ctsd (cathepsin D): involved in, IEA; ISO
- Ldlr (low density lipoprotein receptor): acts upstream of or within, IDA PMID:15741654; IMP PMID:15805190; IMP (occurs in plasma) PMID:9788969
- Lipa (lipase A, lysosomal acid type): acts upstream of or within, IMP PMID:33357458

Further genes annotated to more specific terms (8):
Ppt1, Abhd17a, Abhd17b, Lyplal1, Abhd10, Abhd17c, Lypla1, Notum

Identifier: GO:0042159
Synonyms: lipoprotein breakdown; lipoprotein catabolism; lipoprotein degradation
Parent terms: is a protein catabolic process; is a lipoprotein metabolic process
Child terms with annotated genes: protein depalmitoylation (7); protein depalmitoleylation (1)
